Organism: Rattus norvegicus
Source: Alliance of Genome Resources disease annotations
Evidence codes: IEA electronic annotation

Associated genes (1):
- Dnaaf1 (dynein, axonemal, assembly factor 1): implicated via orthology, IEA based on DNAAF1 (Hsa)

Disease: primary ciliary dyskinesia 13
A primary ciliary dyskinesia that is characterized by inner and outer dynein arm defect, immotile cilia, and variable occurence of laterality defects and has material basis in homozygous or compound heterozygous mutation in the LRRC50 gene on chromosome 16q23-q24.
Identifier: DOID:0110618
Synonyms: CILD13; DNAAF1-related condition; DNAAF1-RELATED DISORDERS; primary ciliary dyskinesia 13, with or without situs inversus
Parent terms: is a primary ciliary dyskinesia
